Set: regulation of aldosterone biosynthetic process
Species: Homo sapiens
Database: Harmonizome dataset GO Biological Process Annotations 2025
Description: Any process that modulates the frequency, rate or extent of the chemical reactions and pathways resulting in the formation of aldosterone. (Gene Ontology, GO_0032347)
Link: http://amigo.geneontology.org/amigo/term/GO:0032347
Set type: biological process
Association: gene-biological process associations from curated gene annotations
Measurement: association by literature curation

Genes (7):
BMP2 BMP5 BMP6 CLCN2 DKK3 REST WNT4
